Relations of Homo sapiens OR10S1 in curated interaction databases, through Pathway Commons

OR10S1 interacts with ABCC4 (BioGRID) [PMID 33961781]; MINDY1 (BioGRID) [PMID 33961781]; SARAF (BioGRID) [PMID 33961781]; SLC12A4 (BioGRID) [PMID 33961781]; SLC12A6 (BioGRID) [PMID 33961781]; SLC44A5 (BioGRID) [PMID 33961781]; TMEM179B (BioGRID) [PMID 33961781].